# NADP binding

Organism: Rattus norvegicus
Source: Gene Ontology annotations
Aspect: molecular function
Evidence codes: IBA biological aspect of ancestor; IDA direct assay; IEA electronic annotation; IMP mutant phenotype; IPI physical interaction; ISO sequence orthology; ISS sequence or structural similarity

Binding to nicotinamide-adenine dinucleotide phosphate, a coenzyme involved in many redox and biosynthetic reactions; binding may be to either the oxidized form, NADP+, or the reduced form, NADPH.

Genes annotated directly (16):
- Idh1 (isocitrate dehydrogenase (NADP(+)) 1): enables, IDA PMID:17447164
- Dpyd (dihydropyrimidine dehydrogenase): enables, IDA PMID:7626590; IDA PMID:8373446; IBA; ISO
- Por (cytochrome p450 oxidoreductase): enables, IMP PMID:16928691; IDA PMID:9774150; IEA
- G6pd (glucose-6-phosphate dehydrogenase): enables, IMP PMID:16325866; IDA PMID:17447164; IEA; ISO
- Fmo3 (flavin containing dimethylaniline monoxygenase 3): enables, IPI with NADPH PMID:17173378; IEA
- H6pd (hexose-6-phosphate dehydrogenase (glucose 1-dehydrogenase)): enables, IDA PMID:6813321; IEA
- Miox (myo-inositol oxygenase): enables, IDA PMID:10944187
- Crym (crystallin, mu): enables, ISO
- Dhfr (dihydrofolate reductase): enables, IDA PMID:3970530; IEA; IBA
- Nos1 (nitric oxide synthase 1): enables, IDA PMID:17029414; IEA
- Hsd11b1 (hydroxysteroid 11-beta dehydrogenase 1): enables, IDA PMID:15761036; ISO
- Me1 (malic enzyme 1): enables, IDA PMID:17447164
- Pgd (phosphogluconate dehydrogenase): enables, IDA PMID:17447164; IDA PMID:6813321; IEA; IBA
- Dhcr7 (7-dehydrocholesterol reductase): enables, ISS
- Grhpr (glyoxylate and hydroxypyruvate reductase): enables, IDA PMID:2689175
- Gsr (glutathione-disulfide reductase): enables, IDA PMID:237922; IEA

Genes annotated directly: enables, IEA (26):
- Aspdh (aspartate dehydrogenase domain containing)
- ENSRNOG00000066746
- Fmo1 (flavin containing dimethylaniline monoxygenase 1)
- Fmo13 (flavin-containing monooxygenase 13)
- Fmo2 (flavin containing dimethylaniline monoxygenase 2)
- Fmo4 (flavin containing dimethylaniline monoxygenase 4)
- Fmo5 (flavin containing dimethylaniline monoxygenase 5)
- Fmo6 (flavin containing monooxygenase 6)
- Fmo9 (flavin containing monooxygenase 9)
- Fmol (flavin containing dimethylaniline monoxygenase like)
- Gapdh (glyceraldehyde-3-phosphate dehydrogenase)
- Gapdhl10 (glyceraldehyde-3-phosphate dehydrogenase like 10)
- Gapdhl2 (glyceraldehyde-3-phosphate dehydrogenase like 2)
- Gapdhl3 (glyceraldehyde-3-phosphate dehydrogenase like 3)
- Gapdhl6 (glyceraldehyde-3-phosphate dehydrogenase like 6)
- Gapdhs (glyceraldehyde-3-phosphate dehydrogenase, spermatogenic)
- Glyr1 (glyoxylate reductase 1 homolog)
- Hibadh (3-hydroxyisobutyrate dehydrogenase)
- Hmgcr (3-hydroxy-3-methylglutaryl-CoA reductase)
- LOC108352348
- LOC134480667 (glyceraldehyde-3-phosphate dehydrogenase-like)
- LOC134480898 (glyceraldehyde-3-phosphate dehydrogenase-like)
- LOC134483923 (glyceraldehyde-3-phosphate dehydrogenase-like)
- Mir100hgl (Mir100 Mirlet7a-2 Mir125b-1 cluster host gene like)
- Nos2 (nitric oxide synthase 2)
- Nos3 (nitric oxide synthase 3)

Genes annotated directly: enables, IEA; ISO (4):
- Cat (catalase)
- Hsd17b1 (hydroxysteroid (17-beta) dehydrogenase 1)
- Ndor1 (NADPH dependent diflavin oxidoreductase 1)
- Nnt (nicotinamide nucleotide transhydrogenase)

Further genes annotated to more specific terms (18):
Akr1b10, Akr1b15, Akr1c2, Akr7a3, Cbr3, Cbr4, Cryz, Cybb, Decr1, Duox1, Dus2, Gmds, Kcnab1, Lbr, Me3, Mtrr, Qdpr, Srd5a1

Identifier: GO:0050661
Synonyms: nicotinamide adenine dinucleotide phosphate binding
Parent terms: is a adenyl nucleotide binding
Child terms with annotated genes: NADP+ binding (7); NADPH binding (20)
